Gene set: Astrovirus MLB2 putative RNA dependent RNA polymerase
Species: Homo sapiens
Database: Enrichr library Virus-Host PPI P-HIPSTer 2020
Set type: human proteins that interact, or are predicted to interact, with a virus or viral protein
Resource: http://phipster.org/

Genes (9):
APP, ELAVL1, FN1, YWHAG, GRB2, YWHAB, YWHAZ, TP53, NPM1
